Organism: Mus musculus
Source: Alliance of Genome Resources disease annotations
Evidence codes: IEA electronic annotation; TAS traceable author statement

Associated genes (1):
- Slc39a4 (solute carrier family 39 (zinc transporter), member 4): implicated, TAS (Slc39a4<tm2Gka>) PMID:22737083 | implicated via orthology, IEA based on SLC39A4 (Hsa)

Disease: acrodermatitis enteropathica
A metal metabolism disorder characterized by dermatitis around bodily openings and the tips of fingers and toes, alopecia and diarrhea and has material basis in mutation in the SLC39A4 gene that encodes a zinc uptake protein and results in zinc deficiency.
Identifier: DOID:0050605
Synonyms: Acrodermatitis enteropathica zinc deficiency type; AEZ
Parent terms: is a acrodermatitis; is a metal metabolism disorder; is a Zinc Deficiency
